U6 snRNA (guanine-N(2))-methyltransferase activity
Rattus norvegicus, Gene Ontology annotations

Catalysis of the reaction: guanosine in U6 snRNA + S-adenosyl-L-methionine = H+ + N(2)-methylguanosine in U6 snRNA + S-adenosyl-L-homocysteine.

Identifier: GO:0160230
Parent terms: is a snRNA methyltransferase activity
Aspect: molecular function
Evidence codes: IEA electronic annotation; ISO sequence orthology

Genes annotated directly (1):
- Thumpd2 (THUMP domain 2 tRNA and snRNA guanosine methyltransferase): enables, IEA; ISO
